Organism: Gallus gallus
Source: Gene Ontology annotations
Aspect: biological process
Evidence codes: IEA electronic annotation

Genes annotated directly: involved in, IEA (4):
A0A8V0Z6Z5, TNNT2, TNNT3, ADRA1B

Further genes annotated to more specific terms (61):
- A0A8V0YDX3
- A0A8V0ZUU8
- ADGRD1 (adhesion G protein-coupled receptor D1)
- ADRA2C (adrenoceptor alpha 2C)
- AKAP9 (A-kinase anchoring protein 9)
- ANK2 (ankyrin 2)
- ATP1A2 (ATPase Na+/K+ transporting subunit alpha 2)
- ATP1B1 (ATPase Na+/K+ transporting subunit beta 1)
- ATP2A1
- ATP2A2 (ATPase sarcoplasmic/endoplasmic reticulum Ca2+ transporting 2)
- BMP10 (bone morphogenetic protein 10)
- CACNA1C (calcium voltage-gated channel subunit alpha1 C)
- CALM1 (calmodulin 1)
- CASQ2 (calsequestrin 2)
- CAV1 (caveolin 1)
- CAV3 (caveolin 3)
- CHRM2 (cholinergic receptor muscarinic 2)
- CHRM3 (cholinergic receptor muscarinic 3)
- CLIC2 (chloride intracellular channel 2)
- COX16 (COX16, cytochrome c oxidase assembly homolog)
- CTNNA3 (catenin alpha 3)
- CTTN (cortactin)
- DLG1 (discs large MAGUK scaffold protein 1)
- DMD (dystrophin)
- DOCK4 (dedicator of cytokinesis 4)
- DOCK5 (dedicator of cytokinesis 5)
- DSG2 (desmoglein 2)
- DSP (desmoplakin)
- EDN2 (endothelin 2)
- EDN3 (endothelin 3)
- EHD3 (EH domain containing 3)
- FGF13 (fibroblast growth factor 13)
- FKBP1A (FK506 binding protein 1A)
- GJA5 (gap junction protein alpha 5)
- GPER1 (G protein-coupled estrogen receptor 1)
- GRK2 (G protein-coupled receptor kinase 2)
- GSTO2 (glutathione S-transferase omega 2)
- HCN4 (hyperpolarization activated cyclic nucleotide gated potassium channel 4)
- JUP (junction plakoglobin)
- KBTBD13 (kelch repeat and BTB domain containing 13)
- KCNJ2 (Potassium inwardly rectifying channel subfamily J member 2)
- KCNQ1 (potassium voltage-gated channel subfamily Q member 1)
- LOC395944 (voltage-gated sodium channel SNS)
- MYBPC3 (myosin binding protein C3)
- MYL3 (myosin, light chain 3, alkali; ventricular, skeletal, slow)
- MYLK (myosin light chain kinase)
- MYLK2 (myosin light chain kinase 2)
- MYOCD (myocardin)
- NKX2-5 (NK2 homeobox 5)
- NMU (neuromedin U)
- OXTR (oxytocin receptor)
- P2RX4 (purinergic receptor P2X 4)
- PKP2 (plakophilin 2)
- PLN (phospholamban)
- RNF207 (ring finger protein 207)
- RYR2 (ryanodine receptor 2)
- SCN4A (sodium voltage-gated channel alpha subunit 4)
- SPX (spexin hormone)
- SRF (serum response factor)
- STC1 (stanniocalcin 1)
- ZC3H12A (zinc finger CCCH-type containing 12A)

GO term: regulation of muscle contraction
Any process that modulates the frequency, rate or extent of muscle contraction.
Identifier: GO:0006937
Parent terms: is a regulation of muscle system process
Regulates: regulates muscle contraction
Child terms with annotated genes: regulation of smooth muscle contraction (15); regulation of striated muscle contraction (48); regulation of muscle filament sliding (2); negative regulation of muscle contraction (5); positive regulation of muscle contraction (15)
